tau protein binding
Sus scrofa, Gene Ontology annotations

Binding to tau protein. tau is a microtubule-associated protein, implicated in Alzheimer's disease, Down Syndrome and ALS.

Identifier: GO:0048156
Parent terms: is a cytoskeletal protein binding
Aspect: molecular function
Evidence codes: IBA biological aspect of ancestor; IEA electronic annotation

Genes annotated directly (1):
- BIN1 (bridging integrator 1): enables, IBA; IEA

Genes annotated directly: enables, IEA (8):
FYN, BAG2, SNCA, SMAD2, CLU, TTBK1, APOE, HDAC6
